GO term: shelterin complex
Species: Gallus gallus
Database: Gene Ontology annotations
Description: A nuclear telomere cap complex that is formed by the association of telomeric ssDNA- and dsDNA-binding proteins with telomeric DNA, and is involved in telomere protection and recruitment of telomerase. The complex is known to contain TERF1, TERF2, POT1, RAP1, TINF2 and ACD in mammalian cells, and Pot1, Tpz1, Rap1, Rif1, Rif2 and Taz1 in Saccharomyces. Taz1 and Rap1 (or their mammalian equivalents) form a dsDNA-binding subcomplex, Pot1 and Tpz1 form an ssDNA-binding subcomplex, and the two subcomplexes are bridged by Poz1, which acts as an effector molecule along with Ccq1.
Identifier: GO:0070187
Synonyms: Pot1 complex; Pot1-Tpz1 complex; telosome
Parent terms: is a nuclear telomere cap complex
Aspect: cellular component
Evidence codes: IBA biological aspect of ancestor; IEA electronic annotation

Genes annotated directly (7):
- A0A8V0XUV6: part of, IBA; IEA
- TERB1 (telomere repeat binding bouquet formation protein 1): colocalizes with, IEA
- TERF1 (telomeric repeat binding factor 1): part of, IEA
- TERF2 (telomeric repeat binding factor 2): part of, IBA
- ACD (adrenocortical dysplasia homolog): part of, IEA; IBA
- TERF2IP (TERF2 interacting protein): part of, IBA
- POT1 (protection of telomeres 1): part of, IEA
